Organism: Homo sapiens
Source: Rat Genome Database disease ontology annotations
Evidence codes: IAGP association of genotype and phenotype

Genes annotated directly (1):
- TNNT1 (troponin T1, slow skeletal type): IAGP from ClinVar; IAGP from OMIM; IAGP from ClinVar PMID:28492532

Disease: nemaline myopathy 5C
A nemaline myopathy that has material basis in autosomal dominant inheritance of a homozygous or compound heterozygous mutation in the TNNT1 gene on chromosome 19q13.
Identifier: DOID:0081375
Synonyms: NEM5C; NEMALINE MYOPATHY 5C, AUTOSOMAL DOMINANT
Parent terms: is a autosomal dominant disease; is a nemaline myopathy 5
